# myd88-independent toll-like receptor signaling pathway

Organism: Homo sapiens
Source: Harmonizome dataset GO Biological Process Annotations
Set type: biological process
Association: gene-biological process associations from curated gene annotations
Measurement: association by literature curation

Any series of molecular signals generated as a consequence of binding to a toll-like receptor not relying on the MyD88 adaptor molecule. Toll-like receptors directly bind pattern motifs from a variety of microbial sources to initiate innate immune response. (Gene Ontology, GO_0002756)

Genes (79):
- ATF1 (activating transcription factor 1)
- ATF2 (activating transcription factor 2)
- BIRC2 (baculoviral IAP repeat containing 2)
- BIRC3 (baculoviral IAP repeat containing 3)
- CASP8 (caspase 8)
- CD14 (CD14 molecule)
- CDK1 (cyclin dependent kinase 1)
- CHUK (component of inhibitor of nuclear factor kappa B kinase complex)
- CREB1 (cAMP responsive element binding protein 1)
- DUSP3 (dual specificity phosphatase 3)
- DUSP4 (dual specificity phosphatase 4)
- DUSP6 (dual specificity phosphatase 6)
- DUSP7 (dual specificity phosphatase 7)
- ELK1 (ETS transcription factor ELK1)
- FADD (Fas associated via death domain)
- FOS (Fos proto-oncogene, AP-1 transcription factor subunit)
- IKBKB (inhibitor of nuclear factor kappa B kinase subunit beta)
- IKBKE (inhibitor of nuclear factor kappa B kinase subunit epsilon)
- IKBKG (inhibitor of nuclear factor kappa B kinase regulatory subunit gamma)
- IRAK1 (interleukin 1 receptor associated kinase 1)
- IRAK2 (interleukin 1 receptor associated kinase 2)
- IRF3 (interferon regulatory factor 3)
- IRF7 (interferon regulatory factor 7)
- JUN (Jun proto-oncogene, AP-1 transcription factor subunit)
- LY96 (lymphocyte antigen 96)
- MAP2K1 (mitogen-activated protein kinase kinase 1)
- MAP2K2 (mitogen-activated protein kinase kinase 2)
- MAP2K3 (mitogen-activated protein kinase kinase 3)
- MAP2K4 (mitogen-activated protein kinase kinase 4)
- MAP2K6 (mitogen-activated protein kinase kinase 6)
- MAP2K7 (mitogen-activated protein kinase kinase 7)
- MAP3K7 (mitogen-activated protein kinase kinase kinase 7)
- MAPK1 (mitogen-activated protein kinase 1)
- MAPK10 (mitogen-activated protein kinase 10)
- MAPK11 (mitogen-activated protein kinase 11)
- MAPK14 (mitogen-activated protein kinase 14)
- MAPK3 (mitogen-activated protein kinase 3)
- MAPK7 (mitogen-activated protein kinase 7)
- MAPK8 (mitogen-activated protein kinase 8)
- MAPK9 (mitogen-activated protein kinase 9)
- MAPKAPK2 (MAPK activated protein kinase 2)
- MAPKAPK3 (MAPK activated protein kinase 3)
- MEF2A (myocyte enhancer factor 2A)
- MEF2C (myocyte enhancer factor 2C)
- NFKB1 (nuclear factor kappa B subunit 1)
- NFKB2 (nuclear factor kappa B subunit 2)
- NFKBIA (NFKB inhibitor alpha)
- NFKBIB (NFKB inhibitor beta)
- NOD1 (nucleotide binding oligomerization domain containing 1)
- NOD2 (nucleotide binding oligomerization domain containing 2)
- PPP2R5D (protein phosphatase 2 regulatory subunit B'delta)
- PRKCE (protein kinase C epsilon)
- RELA (RELA proto-oncogene, NF-kB subunit)
- RIPK1 (receptor interacting serine/threonine kinase 1)
- RIPK2 (receptor interacting serine/threonine kinase 2)
- RIPK3 (receptor interacting serine/threonine kinase 3)
- RPS27A (ribosomal protein S27a)
- RPS6KA1 (ribosomal protein S6 kinase A1)
- RPS6KA2 (ribosomal protein S6 kinase A2)
- RPS6KA3 (ribosomal protein S6 kinase A3)
- RPS6KA5 (ribosomal protein S6 kinase A5)
- SARM1 (sterile alpha and TIR motif containing 1)
- TAB1 (TGF-beta activated kinase 1 (MAP3K7) binding protein 1)
- TAB2 (TGF-beta activated kinase 1 (MAP3K7) binding protein 2)
- TAB3 (TGF-beta activated kinase 1 (MAP3K7) binding protein 3)
- TANK (TRAF family member associated NFKB activator)
- TBK1 (TANK binding kinase 1)
- TICAM1 (TIR domain containing adaptor molecule 1)
- TLR3 (toll like receptor 3)
- TLR4 (toll like receptor 4)
- TNIP3 (TNFAIP3 interacting protein 3)
- TRAF3 (TNF receptor associated factor 3)
- TRAF6 (TNF receptor associated factor 6)
- UBA52 (ubiquitin A-52 residue ribosomal protein fusion product 1)
- UBB (ubiquitin B)
- UBC (ubiquitin C)
- UBE2D1 (ubiquitin conjugating enzyme E2 D1)
- UBE2D2 (ubiquitin conjugating enzyme E2 D2)
- UBE2D3 (ubiquitin conjugating enzyme E2 D3)

Link: http://amigo.geneontology.org/amigo/term/GO:0002756
